# FGFR3

Organism: Homo sapiens
Source: miEAA, NPInter mature

microRNAs (33):
- hsa-miR-103a-2-5p
- hsa-miR-1207-3p
- hsa-miR-1285-3p
- hsa-miR-142-3p
- hsa-miR-194-5p
- hsa-miR-24-2-5p
- hsa-miR-26b-3p
- hsa-miR-297
- hsa-miR-302b-3p
- hsa-miR-302d-3p
- hsa-miR-30a-3p
- hsa-miR-30d-3p
- hsa-miR-30e-3p
- hsa-miR-3120-3p
- hsa-miR-3143
- hsa-miR-3149
- hsa-miR-3151-5p
- hsa-miR-3153
- hsa-miR-3184-5p
- hsa-miR-3190-5p
- hsa-miR-423-3p
- hsa-miR-4308
- hsa-miR-486-3p
- hsa-miR-590-3p
- hsa-miR-593-3p
- hsa-miR-626
- hsa-miR-634
- hsa-miR-643
- hsa-miR-650
- hsa-miR-655-3p
- hsa-miR-661
- hsa-miR-675-3p
- hsa-miR-802
